Organism: Bos taurus
Source: Gene Ontology annotations
Aspect: molecular function
Evidence codes: IBA biological aspect of ancestor; IEA electronic annotation; ISS sequence or structural similarity

Genes annotated directly (4):
- TFB2M (transcription factor B2, mitochondrial): enables, IEA; IBA
- DIMT1 (DIM1 rRNA methyltransferase and ribosome maturation factor): enables, IEA; IBA
- TFB1M (transcription factor B1, mitochondrial): enables, IEA; ISS; IBA
- METTL25B (methyltransferase like 25B): enables, IEA

GO term: rRNA (adenine-N6,N6-)-dimethyltransferase activity
Catalysis of the dimethylation of two adjacent adenine residues in a rRNA, using S-adenosyl-L-methionine as a methyl donor.
Identifier: GO:0000179
Synonyms: 18S rRNA dimethylase activity; dimethyladenosine transferase activity; S-adenosylmethionine-6-N', N'-adenosyl(rRNA) dimethyltransferase activity
Parent terms: is a N-methyltransferase activity; is a rRNA (adenine) methyltransferase activity
Child terms with annotated genes: 18S rRNA (adenine(1779)-N(6)/adenine(1780)-N(6))-dimethyltransferase activity (1)
